Transcription factor: PPARA (peroxisome proliferator activated receptor alpha)
Species: Homo sapiens
Database: ChEA3 tissue library, all tissues
Content: genes co-expressed with the factor in samples of this tissue

Co-expressed genes (300):
RP4-569D19.5, HNRNPA1P54, SHOX, LMOD3, PCNX2, RP11-93O17.2, GBP1P1, BTBD7P1, PPM1N, ME2, TTC28, GDPGP1, ZNF26, SPATA4, CACNA1A, PCDHB1, CD47, MTHFD2P1, PDGFA, TRIM72, TPH1, DCUN1D3, HMGN1P14, SULT1A1, RNASEH2B,
DNASE1, FADS3, HTATSF1P1, CDKL1, UBTFL9, CHST5, RAB12, CACNA1D, SINHCAFP3, RPSAP48, MYO3B, FOXP1, RP5-994D16.11, RP11-38O23.4, LRRC37A, NEGR1, RP11-44M6.3, ARID3A, ZNF688, EMX2, FBXL17, FGF8, KLLN, ZNF397, RSKR,
GPR35, MARVELD2, SLC2A4, FAM184B, GPR85, SSH1, SLC60A2P1, NEUROD2, ZNF66, RP11-43P5.1, LIPH, CTD-2299E8.1, TTC39C, ZBTB20, COMMD4, SPATA17, SCUBE1, GTF2IP13, HSPA4, SDC3, HNRNPA1P40, NPM1P40, RP11-503N18.5, STK33P1, ALG14,
MOGAT3, WIPF3, OXA1L, NDUFV3, AFMID, RPS3AP46, STAG2, RP11-113I24.1, BPNT1, SFI1, EFR3B, RPGRIP1, ABC7-42418200C9.1, PDE11A, PLD5, RBM22P2, CNNM2, PDZD7, MMACHC, RHD, SLC25A48, ZC3H8, PPIL6, PGBD4, ARHGEF26,
KCNJ3, WIPF2, RP11-820K3.2, TRIM41, NTNG1, TIMM50, LPIN3, MLLT3, RP3-455H14.1, GPM6A, KLHL30, MAVS, GMFB, GPLD1, UBTFL11, MS4A10, AVL9, YIPF4, MIA2, CNR2, KIAA1210, AC091493.1, ZNF70, S1PR2, NIFKP4,
SAG, ZC2HC1C, EEF1A1P31, RP11-290O12.1, USP8, PLCE1, SERAC1, SLITRK4, RP11-229P13.2, MIX23, RPS2P45, OSBPL6, RP11-473P24.2, U2AF1L4, SIX3, AC006509.7, ANKS4B, RP11-179A10.2, MACC1, FGF23, RPLP0P2, SUZ12P1, NEDD9, ZNF320, NEK8,
ZNF414, PTGIR, CYP3A5, PSG2, NOG, LRRC69, RP1-34L19.1, RAD54L2, ITPRIPL1, LIN52, MARVELD3, PPIAL4G, FGF18, KB-1980E6.2, MMAB, KXD1, PLEKHA3, RNF122, CA5A, USF1, GJD2, ZNF578, SLC3A1, ZBTB8B, FAM124A,
ZNHIT1, BCDIN3D, RP11-350G24.2, RP11-628J14.1, HS3ST1, CPEB1, KLHL34, HEPACAM, DPP6, AC000367.1, PRCP, TFAP4, PARD6B, AP1M1, RILPL1, RRN3P3, LYPD4, NEDD4L, RPS6KA6, MAFF, PRRG3, KCNMB1, RP11-358L22.2, NABP1, METTL21A,
RP11-324H7.1, CTD-2521M24.4, TACC2, DNAJB5P1, CELF5, KLHL33, ERCC4, EYA1, CHST12, TTC7B, ZNF891, LRAT, KRTAP5-4, C10orf67, RP11-154D6.2, SCLY, RSRC1, RP5-928E24.4, RP11-24B13.2, HDHD3, RP13-93L13.2, BMPR1B, BAP1, CNOT6L, TRPM4,
GON4L, RPS6KA5, OR8B5P, RP11-111M22.2, MLN, SLITRK5, KCNJ2, FBXL18, DMAC2L, TSLIG1, RNF168, CEBPZOS, USP27X, MIXL1, GOLM2, ADRB1, ZNG1C, RP11-10O17.1, SCIN, ZNF527, MYOG, RP11-354K4.1, GNRHR2, MS4A2, RP11-325O24.5,
COA8, RNF24, ARHGAP44, TIPE1, ADAMTSL3, ANK3, SLC36A2, VRK3, TLCD2, SENP2, ZBTB8A, GPALPP1, C4orf36, RP11-334E6.2, CMB9-22P13.1, PEAK3, ATAD3C, SCAND2P, RGS9, PIGX, METTL2A, PPM1K, PCSK6, SLC9A4, SEZ6,
RP11-617J18.1, CHST6, RP11-451G4.2, SLC25A16, MARCKSL1P2, CRPPA, PLA2R1, RP3-499B10.3, NPFFR1, THRB, SLC35E3, MAP6, UBE2W, PEX26, ZNF333, BTN3A2, OR7E126P, SLC13A5, FUT2, GTF2IRD2, ZNF431, TNRC6B, MYLK3, ZBTB25, HINFP
